ABalppaapa
Caenorhabditis elegans, Alliance of Genome Resources curated wild-type expression

embryonic cell

Identifier: WBbt:0005916
Parent terms: is a apoptotic cell; is a embryonic cell

Genes expressed here (2):
- egl-18 (Putative transcription factor egl-18): (Nematoda Life Stage, in situ reporter) PMID:11532911
- elt-6 (Transcription factor elt-6): (Nematoda Life Stage, in situ reporter) PMID:11532911
